# C16orf52

Organism: Homo sapiens
Source: miEAA, NPInter mature

microRNAs (83):
- hsa-miR-567
- hsa-miR-5195-3p
- hsa-miR-106b-3p
- hsa-miR-10b-3p
- hsa-miR-20b-3p
- hsa-miR-924
- hsa-miR-4266
- hsa-miR-920
- hsa-miR-708-3p
- hsa-miR-922
- hsa-miR-202-3p
- hsa-miR-146a-3p
- hsa-miR-545-3p
- hsa-miR-374b-3p
- hsa-miR-128-3p
- hsa-miR-3132
- hsa-miR-2113
- hsa-miR-335-3p
- hsa-miR-301a-3p
- hsa-miR-153-3p
- hsa-miR-1264
- hsa-miR-3121-3p
- hsa-miR-576-3p
- hsa-miR-4264
- hsa-miR-17-3p
- hsa-miR-146b-3p
- hsa-miR-19a-3p
- hsa-miR-4291
- hsa-miR-548d-3p
- hsa-miR-130a-3p
- hsa-miR-527
- hsa-miR-331-3p
- hsa-miR-27b-3p
- hsa-miR-4276
- hsa-miR-30b-3p
- hsa-miR-30e-3p
- hsa-miR-622
- hsa-miR-7153-5p
- hsa-miR-526b-3p
- hsa-miR-205-3p
- hsa-miR-182-3p
- hsa-miR-106a-3p
- hsa-miR-519d-3p
- hsa-miR-1253
- hsa-miR-4295
- hsa-miR-139-3p
- hsa-miR-1225-3p
- hsa-miR-301b-3p
- hsa-miR-15a-3p
- hsa-miR-297
- hsa-miR-30a-3p
- hsa-miR-145-3p
- hsa-miR-6838-5p
- hsa-miR-581
- hsa-miR-582-3p
- hsa-miR-424-3p
- hsa-miR-4300
- hsa-miR-600
- hsa-miR-195-3p
- hsa-miR-421
- hsa-miR-454-3p
- hsa-miR-16-1-3p
- hsa-miR-2115-3p
- hsa-miR-20a-3p
- hsa-miR-3139
- hsa-miR-518a-3p
- hsa-miR-19b-1-5p
- hsa-miR-3145-3p
- hsa-miR-497-3p
- hsa-miR-216b-5p
- hsa-miR-222-3p
- hsa-miR-371a-3p
- hsa-miR-30c-1-3p
- hsa-miR-761
- hsa-miR-1245a
- hsa-miR-15b-3p
- hsa-miR-130b-3p
- hsa-miR-936
- hsa-miR-552-3p
- hsa-miR-93-3p
- hsa-miR-30d-3p
- hsa-miR-214-3p
- hsa-miR-28-3p
